Organism: Homo sapiens
Source: HGNC gene groups

Members (136):
ACAP2-IT1, AFF2-IT1, AGAP1-IT1, AGBL4-IT1, AGBL5-IT1, AGPAT4-IT1, AKT3-IT1, ALG9-IT1, ALMS1-IT1, AMMECR1-IT1, ANKRD10-IT1, ANKRD44-IT1, ANP32A-IT1, AOAH-IT1, ARHGAP22-IT1, ARHGAP26-IT1, ARHGEF38-IT1, ARHGEF7-IT1, ARHGEF9-IT1, ASAP1-IT1, ASAP1-IT2, ASH1L-IT1, ATG10-IT1, ATP2B2-IT1, ATP2B2-IT2,
BACE2-IT1, BACH1-IT1, BACH1-IT2, BACH1-IT3, BIN3-IT1, BRWD1-IT1, CACNA1C-IT1, CACNA1C-IT3, CAMTA1-IT1, CDC42-IT1, CPS1-IT1, DAPK1-IT1, DHRSX-IT1, DIP2A-IT1, DISC1-IT1, DNM3-IT1, DPYD-IT1, DSCAM-IT1, DSCR4-IT1, E2F3-IT1, EIPR1-IT1, EPN2-IT1, ERC2-IT1, ERI3-IT1, FAR1-IT1,
FBXO36-IT1, FGF14-IT1, FMR1-IT1, FNDC1-IT1, FOXP1-IT1, FTO-IT1, GABPB1-IT1, GK-IT1, GPC5-IT1, GRK5-IT1, HAO2-IT1, HECW1-IT1, HEXD-IT1, HLCS-IT1, HMBOX1-IT1, HS1BP3-IT1, ITCH-IT1, ITPKB-IT1, KCND3-IT1, KCNH1-IT1, KCNIP4-IT1, KCNQ5-IT1, KDM5C-IT1, KIRREL1-IT1, KLF7-IT1,
LARGE-IT1, MACROD2-IT1, MAGI1-IT1, MAPT-IT1, MAST4-IT1, MLIP-IT1, N4BP2L2-IT2, NALF1-IT1, NARF-IT1, NAV2-IT1, NCKAP5-IT1, NEGR1-IT1, NPTN-IT1, NRG1-IT1, NRG1-IT3, NTM-IT, OPCML-IT1, OPCML-IT2, PLCB1-IT1, PPP2R2B-IT1, RABGAP1L-IT1, RASA2-IT1, RASA3-IT1, RC3H1-IT1, RERG-IT1,
REV3L-IT1, RHOA-IT1, RNF216-IT1, RPS6KA2-IT1, RSF1-IT1, RSF1-IT2, RUNX1-IT1, SLC7A2-IT1, SLIT2-IT1, SMAD9-IT1, SMG6-IT1, SMIM2-IT1, SMYD3-IT1, SND1-IT1, SOS1-IT1, SPRY4-IT1, ST6GAL2-IT1, STARD13-IT1, STX18-IT1, SYNJ2-IT1, TCF7L1-IT1, TGFA-IT1, THBS1-IT1, THRB-IT1, TMEM212-IT1,
TNR-IT1, TRIM36-IT1, TSPAN9-IT1, TTLL7-IT1, VWC2L-IT1, WARS2-IT1, WWTR1-IT1, ZBTB40-IT1, ZDHHC20-IT1, ZNF346-IT1, ZNRF3-IT1

Gene group: Intronic transcripts
The HGNC defines intronic transcripts as long non-coding RNA genes that are located within an intron on the SAME strand as a protein coding gene. These lncRNA genes are assigned the format [protein coding gene symbol]-IT + sequential number e.g. AKT2-IT1 for 'AKT2 intronic transcript 1'.
Identifier: HGNC group 1989
Parent terms: subgroup of Long non-coding RNAs
